regulation of cilium movement
Homo sapiens, Gene Ontology annotations

Any process that modulates the rate, frequency, or extent of cilium movement, the directed, self-propelled movement of a cilium.

Identifier: GO:0003352
Synonyms: regulation of microtubule-based flagellum movement
Parent terms: is a regulation of microtubule-based movement
Regulates: regulates cilium movement
Child terms with annotated genes: positive regulation of cilium movement (15); negative regulation of cilium movement (3); regulation of cilium beat frequency (16); regulation of cilium movement involved in cell motility (31)
Aspect: biological process
Evidence codes: IBA biological aspect of ancestor; IEA electronic annotation; IGI genetic interaction; IMP mutant phenotype; ISS sequence or structural similarity

Genes annotated directly (4):
- CFAP298 (cilia and flagella associated protein 298): involved in, IGI with UniProtKB:Q6DRC3 PMID:24094744; IMP PMID:24094744; IEA
- CLXN (calaxin): involved in, ISS; IEA
- DRC1 (dynein regulatory complex subunit 1): involved in, IBA
- DRC2 (dynein regulatory complex subunit 2): involved in, IMP PMID:24094744; IBA

Further genes annotated to more specific terms (37):
- ADAM7 (ADAM metallopeptidase domain 7)
- BBS1 (Bardet-Biedl syndrome 1)
- BBS2 (Bardet-Biedl syndrome 2)
- BBS4 (Bardet-Biedl syndrome 4)
- CATSPER1 (cation channel sperm associated 1)
- CCDC39 (coiled-coil domain 39 molecular ruler complex subunit)
- CCDC40 (coiled-coil domain 40 molecular ruler complex subunit)
- CCR6 (C-C motif chemokine receptor 6)
- CFAP20 (cilia and flagella associated protein 20)
- CFAP206 (cilia and flagella associated protein 206)
- CFAP43 (cilia and flagella associated protein 43)
- CFAP69 (cilia and flagella associated protein 69)
- CYB5D1 (cytochrome b5 domain containing 1)
- DEFB1 (defensin beta 1)
- DNAAF1 (dynein axonemal assembly factor 1)
- DNAH11 (dynein axonemal heavy chain 11)
- EPPIN (epididymal peptidase inhibitor)
- GAS2L2 (growth arrest specific 2 like 2)
- IQCF1 (IQ motif containing F1)
- IRGC (immunity related GTPase cinema)
- KIF9 (kinesin family member 9)
- MKKS (MKKS centrosomal shuttling protein)
- ODAD2 (outer dynein arm docking complex subunit 2)
- PGAM4 (phosphoglycerate mutase family member 4)
- PRDM14 (PR/SET domain 14)
- RNASE10 (ribonuclease A family member 10 (inactive))
- SEMG1 (semenogelin 1)
- SEMG2 (semenogelin 2)
- TAC1 (tachykinin precursor 1)
- TAC3 (tachykinin precursor 3)
- TAC4 (tachykinin precursor 4)
- TACR1 (tachykinin receptor 1)
- TACR2 (tachykinin receptor 2)
- TACR3 (tachykinin receptor 3)
- TEX101 (testis expressed 101)
- TPPP2 (tubulin polymerization promoting protein family member 2)
- TTLL6 (tubulin tyrosine ligase like 6)
